Relations of Homo sapiens WRN in MSigDB transcription factor motif sets, through Pathway Commons

WRN has its expression controlled by CEBPA; FOXA1; HAND1; HSF1; HSF2; MAZ; PAX4; REL; RELA; RREB1; RUNX2; ZEB1.